DAB1 (Homo sapiens): relations recorded in curated interaction databases

DAB1 interacts with APLP1 (BioGRID/HPRD) [PMID 10460257]; APLP2 (BioGRID/HPRD) [PMID 10460257]; APP (IntAct/BioGRID/HPRD) [PMID 10460257, 21832049, 32814053]; ARID5A (IntAct/BioGRID) [PMID 25416956]; BCL6 (BioGRID) [PMID 35008187]; BHLHE40 (IntAct/BioGRID) [PMID 25416956]; C1orf94 (IntAct/BioGRID) [PMID 25416956]; CDK5 (BioGRID/HPRD) [PMID 12077184, 18076569]; CDK6 (BioGRID) [PMID 15110774, 25416956]; CIART (IntAct/BioGRID) [PMID 25416956]; CLASP1 (BioGRID) [PMID 28285824]; CLASP2 (BioGRID) [PMID 28285824]; CLASRP (IntAct/BioGRID) [PMID 25416956, 29892012]; CRK (BioGRID/HPRD) [PMID 15062102, 15316068]; CRKL (BioGRID/HPRD) [PMID 15062102, 15110774]; DAB2IP (HPRD) [PMID 11812785]; DAZAP2 (IntAct/BioGRID) [PMID 25416956]; ERBB2 (IntAct/BioGRID) [PMID 16273093]; ERBB3 (IntAct/BioGRID) [PMID 16273093]; FAM168A (IntAct/BioGRID) [PMID 25416956]; HDLBP (BioGRID) [PMID 36244648]; HMBOX1 (IntAct/BioGRID) [PMID 25416956]; HNRNPL (BioGRID) [PMID 28611215]; HNRNPLL (IntAct/BioGRID) [PMID 25416956]; HYAL3 (IntAct/BioGRID) [PMID 25416956].
DAB1 interacts with INPP5D (BioGRID) [PMID 22815893]; ITGB2 (HPRD) [PMID 12606711]; ITGB3 (HPRD) [PMID 12606711]; ITGB5 (HPRD) [PMID 12606711]; ITGB7 (HPRD) [PMID 12606711]; ITSN1 (BioGRID) [PMID 28484035]; KRTAP19-5 (IntAct/BioGRID) [PMID 25416956]; KRTAP19-7 (IntAct/BioGRID) [PMID 25416956]; KRTAP8-1 (IntAct/BioGRID) [PMID 25416956]; LDLR (BioGRID/HPRD) [PMID 9837937, 10380922, 10827173]; LGALS9B (IntAct/BioGRID) [PMID 25416956]; LGALS9C (IntAct/BioGRID) [PMID 25416956]; LNX1 (IntAct/BioGRID) [PMID 25416956, 29892012, 31515488]; LRP1 (BioGRID/HPRD) [PMID 9837937, 10827173]; LRP2 (BioGRID/HPRD) [PMID 10827173, 12508107]; LRP8 (BioGRID/HPRD) [PMID 10380922, 10827173, 10827199, 16481437]; MAGED1 (IntAct/BioGRID) [PMID 25416956]; MANF (IntAct/BioGRID) [PMID 30021884]; MAPK14 (BioGRID) [PMID 15110774]; MBNL1 (IntAct/BioGRID) [PMID 25416956, 29892012]; MBNL3 (IntAct/BioGRID) [PMID 25416956]; MKRN2 (BioGRID) [PMID 32460013]; MYO6 (BioGRID) [PMID 11967127]; NAF1 (IntAct/BioGRID) [PMID 25416956]; NCK1 (BioGRID) [PMID 14517291].
DAB1 interacts with NCK2 (BioGRID) [PMID 14517291]; NOTCH1 (BioGRID) [PMID 22394407]; NTAQ1 (IntAct/BioGRID) [PMID 25416956]; PAFAH1B1 (BioGRID/HPRD) [PMID 14578885]; PCDH18 (HPRD) [PMID 11716507]; PIN1 (IntAct/BioGRID) [PMID 25416956, 32296183]; PLCG1 (HPRD) [PMID 15062102]; POGZ (IntAct/BioGRID) [PMID 25416956]; PPIG (IntAct/BioGRID) [PMID 25416956]; PRR20A (BioGRID) [PMID 25416956]; PRR20B (BioGRID) [PMID 25416956]; PRR20C (IntAct/BioGRID) [PMID 25416956]; PRR20D (BioGRID) [PMID 25416956]; PRR20E (BioGRID) [PMID 25416956]; PTPN11 (HPRD) [PMID 15062102]; RAF1 (BioGRID) [PMID 36244648]; RAMAC (IntAct/BioGRID) [PMID 25416956]; RBFOX1 (IntAct/BioGRID) [PMID 24722188]; RBFOX2 (IntAct/BioGRID) [PMID 25416956]; RELN (BioGRID/HPRD) [PMID 11137154, 14724251]; RHOXF2 (IntAct/BioGRID) [PMID 25416956]; ROR2 (BioGRID) [PMID 25416956]; S100B (IntAct) [PMID 32814053]; SERF2 (BioGRID) [PMID 25416956]; SH3KBP1 (BioGRID) [PMID 18076569, 23178720, 23506116].
DAB1 interacts with SIAH1 (BioGRID/HPRD) [PMID 12646221]; SIRPB1 (IntAct/BioGRID) [PMID 25416956]; SMAP2 (IntAct/BioGRID) [PMID 25416956]; SNRPB (IntAct/BioGRID) [PMID 25416956]; SOCS1 (BioGRID) [PMID 17974915, 29991678]; SOCS3 (BioGRID) [PMID 17974915]; SOCS6 (BioGRID) [PMID 24210661]; SOCS7 (BioGRID) [PMID 24210661]; SRC (HPRD) [PMID 15062102]; STRBP (IntAct/BioGRID) [PMID 25416956, 31515488]; TCEA2 (IntAct/BioGRID) [PMID 25416956]; TCEANC (IntAct/BioGRID) [PMID 25416956]; TMTC3 (IntAct/BioGRID) [PMID 25416956]; TOLLIP (IntAct/BioGRID) [PMID 25416956]; TRIM67 (BioGRID) [PMID 36215168]; TUBB2A (BioGRID) [PMID 24599114]; USP53 (IntAct/BioGRID) [PMID 25416956]; VENTX (IntAct/BioGRID) [PMID 25416956, 31515488]; VLDLR (BioGRID/HPRD) [PMID 10380922, 10827173, 16046028, 16481437]; ZBTB32 (IntAct/BioGRID) [PMID 25416956]; ZC3H10 (IntAct/BioGRID) [PMID 25416956]; ZCCHC10 (IntAct/BioGRID) [PMID 25416956]; ZFYVE26 (IntAct) [PMID 25416956]; ZNF488 (IntAct/BioGRID) [PMID 25416956].